# embryonic lethality before implantation

Organism: Mus musculus
Source: Mouse Genome Informatics, Mammalian Phenotype annotations of single-gene genotypes

death anytime between fertilization and implantation (Mus: E0 to less than E4.5)

Genes whose perturbation gives this phenotype (18):
- Nsmce2 (NSE2/MMS21 homolog, SMC5-SMC6 complex SUMO ligase): Nsmce2<Gt(AA0032)Wtsi>/Nsmce2<Gt(AA0032)Wtsi> PMID:26443207
- Gtf3c1 (general transcription factor III C 1): Gtf3c1<TgTn(sb-cHS4,Tyr)2344E-3Ove>/Gtf3c1<TgTn(sb-cHS4,Tyr)2344E-3Ove>
- Taf6 (TATA-box binding protein associated factor 6): Taf6<Tg(Tyr)2391A-1cOve>/Taf6<Tg(Tyr)2391A-1cOve>
- Dcaf1 (DDB1 and CUL4 associated factor 1): Dcaf1<TgTn(sb-cHS4,Tyr)2514D-2Ove>/Dcaf1<TgTn(sb-cHS4,Tyr)2514D-2Ove>
- Ints1 (integrator complex subunit 1): Ints1<Tg(Tyr)2364B-1aOve>/Ints1<Tg(Tyr)2364B-1aOve>
- Kat5 (K(lysine) acetyltransferase 5): Kat5<tm1Jwl>/Kat5<tm1Jwl> PMID:17728759
- Kif11 (kinesin family member 11): Kif11<tm1Much>/Kif11<tm1Much> PMID:18474226
- Sf3a1 (splicing factor 3a, subunit 1): Sf3a1<TgTn(sb-rtTA,Tyr)2495AOve>/Sf3a1<TgTn(sb-rtTA,Tyr)2495AOve>
- Mut1231: Mut1231/Mut1231
- Mut640: Mut640/Mut640
- Mut1264: Mut1264/Mut1264
- B3gat3 (beta-1,3-glucuronyltransferase 3): B3gat3<tm1Hkit>/B3gat3<tm1Hkit> PMID:20164174
- Wapl (WAPL cohesin release factor): Wapl<tm1.2Kpfe>/Wapl<tm1.2Kpfe> PMID:36449618
- Fasn (fatty acid synthase): Fasn<tm1Schi>/Fasn<tm1Schi> PMID:12738878
- Mut1681: Mut1681/Mut1681
- Mut1064: Mut1064/Mut1064
- Aurka (aurora kinase A): Aurka<Gt(XQ0149)Wtsi>/Aurka<Gt(XQ0149)Wtsi> PMID:18801727
- l7Rl2 (lethal, Chr 7, Russell 2): l7Rl2/l7Rl2 PMID:8601493

Further genes annotated to more specific terms (223):
Birc5, Plk1, Emg1, Eif4e, Tyr, Taf8, Eif6, Cdk8, Ubr3, Kit, Tubg1, Dtl, Ctnna1, Ercc2, Dsc3, Arpc3, Xab2, Polr1a, Cdx2, Pcyt1a, Fen1, Ppm1b, Eif3b, Cttn, Plrg1,
Ebna1bp2, Ddx18, Ubtf, Esco2, Npat, Cdh1, Med21, Snap23, Ect2, Ap2s1, Nop53, Urb1, Top1, Cdc20, Fbxo5, Taf1a, A1cf, Dhx37, Mut873, Impdh2, Vcp, Dcaf13, Smarca4, S100a8, Snrnp200,
Fbl, Mmachc, Srfbp1, l1Rk2, Wee1, Mut921, Pfn1, Rmp64, Matr3, Tmx2, Nup205, Topbp1, Pnn, Lrp6, Capn5, Aatf, Gli3, Tada3, Pomt2, Prpf4b, Eif5b, Pcna, Thoc2, Nasp, Chchd3,
Racgap1, Prpf19, Usp17lc, Supt6, Sec24d, Mut1679, Iws1, Capn2, Rbbp4, Psmc4, Cdk1, Wdr36, Clptm1, Cdca8, Glul, Ttyh1, Rnpc3, Dctn6, Tkt, Ltv1, Mapk8ip1, Polr2j, Ap1g1, Mut1048, Itgb1,
Hsbp1, Mut778, Hnrnpl, Evx1, Ttc4, Cdc73, Om, Polr1d, Ggn, Rbm19, B3gnt5, Psmc3, Polr2m, Alppl2, U2af2, Taf1c, Rgs14, Exoc1, Skil, G2e3, Usp36, Orc6, Timm23, Isy1, Ccnt2,
Sf3b1, Atp2b1, Pik3cb, Mcrs1, Tpm3, Ccnk, Ddx10, Sbno1, Faf1, Zfp407, Endog, Rpsa, Pold2, Pdcd2, Gmnn, Zfp622, Wtip, Puf60, Nifk, Kif22, Mut1454, Ints15, Pes1, Srsf3, Pcsk1,
Sars1, Tead4, Mut1556, Zfp830, Brk1, Eomes, Rfx1, Med20, Tpt1, Plcb3, Ruvbl1, Kmt2a, Klf5, Uba3, Ddx20, Casp8ap2, Chd4, Lims1, Chek1, Polr1b, Arfgef2, Hmcn1, Spout1, Rnf20, Kpna7,
Prkra, Ganab, Smn1, Kansl3, Lifr, Rps19, Ticrr, Kmt5a, Taf1d, Dhx8, Snrnp70, Actr3, Rrm1, Ranbp2, Tmed10, Sptb, Mcm10, Pop5, Hmces, Chaf1a, Mcl1, Ap2m1, Sf3b4, Uros, Nup214,
Atp6v0c, Polr2b, Dmap1, Rad51, Gnl3, Pax6, Pedc, Pikfyve, Cdk11b, Smarce1, Odf2, l1Rk4, Zfp335, Pcid2, Trrap, Rpa1, Pum1, Dnajc17, Snapc2, Ddah1, Rbbp8, Pla2g3, Dfp

Identifier: MP:0006204
Synonyms: embryonic death before implantation; pre-implantation death; pre-implantation lethality; preimplantation death; preimplantation lethality
Parent terms: is a embryonic lethality prior to organogenesis
Child terms with annotated genes: embryonic lethality before implantation, complete penetrance (196); embryonic lethality before implantation, incomplete penetrance (34)
